Relations of Homo sapiens MEIS3P1 in curated interaction databases, through Pathway Commons

MEIS3P1 interacts with BMI1 (IntAct) [PMID 34316702]; MEIS2 (IntAct) [PMID 28514442].